Role of LAT2/NTAL/LAB on calcium mobilization
Homo sapiens, Harmonizome dataset Reactome Pathways 2024

Link: https://reactome.org/PathwayBrowser/#/R-HSA-2730905
Set type: pathway
Association: protein-pathway associations from curated pathways
Measurement: association by literature curation

Genes (20):
LOC102723407, GRB2, IGL, LYN, SHC1, FCER1G, LAT2, FYN, PIK3R2, FCER1A, PDPK1, SOS1, IGLL5, SYK, PIK3CB, PIK3CA, GAB2, MS4A2, PIK3R1, IGH
